OTUD6A (Homo sapiens): relations recorded in curated interaction databases

OTUD6A interacts with AURKA (BioGRID) [PMID 33669244]; CBLC (BioGRID) [PMID 23105109]; CCNT1 (BioGRID) [PMID 35768646]; CFTR (IntAct) [PMID 35156780]; DARS1 (BioGRID) [PMID 26344197]; DNM1L (BioGRID) [PMID 33070427]; DPYSL3 (IntAct/BioGRID) [PMID 32296183]; DYNLL1 (IntAct/BioGRID) [PMID 32296183]; DYNLL2 (IntAct/BioGRID) [PMID 32296183]; EMX2 (IntAct/BioGRID) [PMID 32296183]; GPR21 (IntAct/BioGRID) [PMID 28514442, 33961781]; MYC (BioGRID) [PMID 35217790]; MYCL (IntAct/BioGRID) [PMID 32296183]; NUP62 (IntAct/BioGRID) [PMID 32296183]; PDLIM7 (IntAct/BioGRID) [PMID 32296183]; POM121 (IntAct/BioGRID) [PMID 32296183]; POM121C (BioGRID) [PMID 32296183]; PPP2CA (BioGRID) [PMID 35768646]; PPP2CB (BioGRID) [PMID 35768646]; PPP2R1A (BioGRID) [PMID 35768646]; RBCK1 (BioGRID) [PMID 23105109]; RNF2 (BioGRID) [PMID 23105109]; SSBP1 (IntAct/BioGRID) [PMID 32296183]; TOP2B (BioGRID) [PMID 35768646]; TOPBP1 (BioGRID) [PMID 35768646].
OTUD6A interacts with TRIM39 (BioGRID) [PMID 23105109]; TRIM46 (BioGRID) [PMID 23105109]; TRIM5 (BioGRID) [PMID 23105109]; TRIM7 (IntAct/BioGRID) [PMID 32296183]; UBC (BioGRID) [PMID 23827681]; UBR5 (BioGRID) [PMID 35768646]; VPS52 (IntAct/BioGRID) [PMID 32296183].